# negative regulation of chromosome condensation

Organism: Canis lupus familiaris
Source: Gene Ontology annotations
Aspect: biological process
Evidence codes: IEA electronic annotation

Any process that stops, prevents or reduces the frequency, rate or extent of chromosome condensation.

Genes annotated directly (2):
- CTPS1 (CTP synthase 1): involved in, IEA
- EP300 (E1A binding protein p300): involved in, IEA

Further genes annotated to more specific terms (1):
BAZ1B

Identifier: GO:1902340
Synonyms: down regulation of chromosome condensation; down regulation of eukaryotic chromosome condensation; down regulation of nuclear chromosome condensation; down-regulation of chromosome condensation; down-regulation of eukaryotic chromosome condensation; down-regulation of nuclear chromosome condensation
Parent terms: is a regulation of chromosome condensation; is a negative regulation of chromosome organization
Regulates: negatively regulates chromosome condensation
Child terms with annotated genes: negative regulation of mitotic chromosome condensation (1)
